microRNA set: actin-myosin filament sliding (GO:0033275)
Species: Homo sapiens
Database: miEAA, GO Annotations indirect mature

microRNAs (67):
- hsa-miR-876-3p
- hsa-miR-7107-3p
- hsa-miR-580-5p
- hsa-miR-335-5p
- hsa-miR-6129
- hsa-miR-378a-5p
- hsa-miR-30d-5p
- hsa-miR-6753-3p
- hsa-miR-4747-5p
- hsa-miR-4527
- hsa-miR-92a-3p
- hsa-miR-548g-3p
- hsa-miR-3942-5p
- hsa-miR-4533
- hsa-miR-299-5p
- hsa-miR-6077
- hsa-miR-6503-5p
- hsa-miR-7-1-3p
- hsa-miR-6079
- hsa-miR-3126-5p
- hsa-miR-367-3p
- hsa-miR-4793-5p
- hsa-miR-30c-5p
- hsa-miR-5688
- hsa-miR-3119
- hsa-miR-7-5p
- hsa-miR-30e-5p
- hsa-miR-32-5p
- hsa-miR-363-3p
- hsa-miR-7-2-3p
- hsa-miR-3145-5p
- hsa-miR-5196-3p
- hsa-miR-139-5p
- hsa-miR-6831-5p
- hsa-miR-6834-5p
- hsa-miR-369-3p
- hsa-miR-5695
- hsa-miR-4684-3p
- hsa-miR-6875-5p
- hsa-miR-3663-5p
- hsa-miR-25-3p
- hsa-miR-5196-5p
- hsa-miR-4432
- hsa-miR-1-3p
- hsa-miR-6133
- hsa-miR-3202
- hsa-miR-29b-1-5p
- hsa-miR-95-5p
- hsa-miR-6835-3p
- hsa-miR-5590-3p
- hsa-miR-30a-5p
- hsa-miR-6130
- hsa-miR-5087
- hsa-let-7c-3p
- hsa-miR-6127
- hsa-miR-9500
- hsa-miR-30b-5p
- hsa-miR-3188
- hsa-miR-92b-3p
- hsa-miR-3927-3p
- hsa-miR-6838-3p
- hsa-miR-340-5p
- hsa-miR-4703-5p
- hsa-miR-142-5p
- hsa-miR-4422
- hsa-miR-4510
- hsa-miR-495-3p
